GO term: positive regulation of nitric oxide biosynthetic process
Species: Bos taurus
Database: Gene Ontology annotations
Description: Any process that activates or increases the frequency, rate or extent of the chemical reactions and pathways resulting in the formation of nitric oxide.
Identifier: GO:0045429
Synonyms: positive regulation of nitric oxide anabolism; positive regulation of nitric oxide biosynthesis; positive regulation of nitric oxide formation; positive regulation of nitric oxide synthesis; up regulation of nitric oxide biosynthetic process; up-regulation of nitric oxide biosynthetic process
Parent terms: is a positive regulation of biosynthetic process; is a regulation of nitric oxide biosynthetic process
Regulates: positively regulates nitric oxide biosynthetic process
Aspect: biological process
Evidence codes: IBA biological aspect of ancestor; IDA direct assay; IEA electronic annotation; IMP mutant phenotype; ISS sequence or structural similarity

Genes annotated directly (6):
- ESR1 (estrogen receptor 1): involved in, ISS
- PRL (prolactin): involved in, IMP PMID:17988748
- ASL (argininosuccinate lyase): involved in, IEA; ISS
- DDAH2 (DDAH family member 2, ADMA-independent): involved in, IDA PMID:19820234
- DDAH1 (dimethylarginine dimethylaminohydrolase 1): involved in, IDA PMID:19820234; IEA; IBA
- HSP90AA1 (heat shock protein 90 alpha family class A member 1): involved in, ISS

Genes annotated directly: involved in, IEA (11):
ASS1, PKD2, SMAD3, CLEC7A, KLF4, TLR6, AGXT2, APOE, IL1B, AKT1, IFNG
